Phenotype: abnormal inhibitory postsynaptic potential
Species: Mus musculus
Database: Mouse Genome Informatics, Mammalian Phenotype annotations of single-gene genotypes
Description: defect in the membrane potential detected in postsynaptic cells when an inhibitory impulse arrives at the synapse causing hyperpolarization
Identifier: MP:0002911
Synonyms: abnormal inhibitory post-synaptic potential; abnormal IPSP
Parent terms: is a abnormal CNS synaptic transmission

Genes whose perturbation gives this phenotype (8):
- Sst (somatostatin): Sst<tm1Low>/Sst<tm1Low> PMID:16706848
- Prnp (prion protein): Prnp<tm1Cwe>/Prnp<tm1Cwe> PMID:8035877
- Gabbr1 (gamma-aminobutyric acid type B receptor subunit 1): Gabbr1<tm1Pngl>/Gabbr1<tm1Pngl> PMID:11414794
- Gjd2 (gap junction protein, delta 2): Gjd2<tm1Mony>/Gjd2<tm1Mony> PMID:11516404
- Gabrb3 (GABRB3, gamma-aminobutyric acid type A receptor subunit beta 3): Gabrb3<tm2.1Uru>/Gabrb3<tm2.1Uru> PMID:26627235
- Gria4 (glutamate receptor, ionotropic, AMPA4 (alpha 4)): Gria4<tm1.1Mony>/Gria4<tm1.1Mony> PMID:17296559
- Gabbr2 (gamma-aminobutyric acid type B receptor subunit 2): Gabbr2<tm1Arca>/Gabbr2<tm1Arca> PMID:15451409
- Slc32a1 (solute carrier family 32 (GABA vesicular transporter), member 1): Slc32a1<tm1Yyan>/Slc32a1<tm1Yyan> PMID:17418495
